# EGR1

Organism: Homo sapiens
Source: Harmonizome dataset Pathway Commons Protein-Protein Interactions
Set type: interacting protein
Association: protein-protein associations from low-throughput or high-throughput protein-protein interaction data
Measurement: association by data aggregation

early growth response 1. The protein encoded by this gene belongs to the EGR family of C2H2-type zinc-finger proteins. It is a nuclear protein and functions as a transcriptional regulator. The products of target genes it activates are required for differentitation and mitogenesis. Studies suggest this is a cancer suppressor gene. [provided by RefSeq, Dec 2014] (NCBI Entrez Gene Database, 1958)

Genes (34):
- CDKN2A (cyclin dependent kinase inhibitor 2A)
- CEBPB (CCAAT enhancer binding protein beta)
- CREBBP (CREB binding lysine acetyltransferase)
- CSNK2A1 (casein kinase 2 alpha 1)
- CTNNB1 (catenin beta 1)
- ELK1 (ETS transcription factor ELK1)
- EP300 (EP300 lysine acetyltransferase)
- ERBB3 (erb-b2 receptor tyrosine kinase 3)
- GADD45A (growth arrest and DNA damage inducible alpha)
- GADD45B (growth arrest and DNA damage inducible beta)
- GSK3B (glycogen synthase kinase 3 beta)
- IL1B (interleukin 1 beta)
- JUN (Jun proto-oncogene, AP-1 transcription factor subunit)
- LEF1 (lymphoid enhancer binding factor 1)
- MDM2 (MDM2 proto-oncogene)
- NAB1 (NGFI-A binding protein 1)
- NAB2 (NGFI-A binding protein 2)
- NFATC1 (nuclear factor of activated T cells 1)
- NFATC2 (nuclear factor of activated T cells 2)
- PFDN5 (prefoldin subunit 5)
- PITX1 (paired like homeodomain 1)
- PSMA3 (proteasome 20S subunit alpha 3)
- PTEN (phosphatase and tensin homolog)
- RELA (RELA proto-oncogene, NF-kB subunit)
- SNAI1 (snail family transcriptional repressor 1)
- SP1 (Sp1 transcription factor)
- SRA1 (steroid receptor RNA activator 1)
- SREBF2 (sterol regulatory element binding transcription factor 2)
- SUMO1 (small ubiquitin like modifier 1)
- TBX2 (T-box transcription factor 2)
- TCF4 (transcription factor 4)
- TP53 (tumor protein p53)
- VDR (vitamin D receptor)
- WT1 (WT1 transcription factor)

Link: http://www.ncbi.nlm.nih.gov/gene/1958
